GO term: precorrin-8X methylmutase activity
Species: Pseudomonas aeruginosa PAO1
Database: Gene Ontology annotations
Description: Catalysis of the reaction: precorrin-8X = hydrogenobyrinate.
Identifier: GO:0016993
Synonyms: precorrin-8X 11,12-methylmutase activity
Parent terms: is a intramolecular acyltransferase activity
Aspect: molecular function
Evidence codes: IEA electronic annotation

Genes annotated directly (1):
- cobH (precorrin-8X methylmutase): enables, IEA
